Gene list: Disulfiram
Species: Homo sapiens
Database: Harmonizome dataset CTD Gene-Chemical Interactions
Description: An organic disulfide that is 1,1'-[disulfanediylbis(carbonothioylimino)]diethane substituted by ethyl groups at the N atom. An EC 1.2.1.3 [aldehyde dehydrogenase (NAD+)] inhibitor, it is used as an alcohol deterrent. (Chemical Entities of Biological Interest Ontology, CHEBI_4659)
Link: http://ctdbase.org/detail.go?type=chem&acc=D004221
Set type: chemical
Association: gene-chemical associations by manual literature curation
Measurement: association by literature curation

Genes (46):
HSD11B1 CASP3 CDKN1B PTEN TNF DCXR AGXT2 HSD11B2 SOD1 MAPK8 ATF2 DBH CCK PARP1 CYP2E1 ATF1 POMC ABCC4 FSHB ALDH3A1 CASP7 GH1 CCR5 ACHE HBG2
ALDH2 CYP3A4 MT-CO1 AR TSHB ABCB11 ABCB1 TRH LHB NFKBIA NQO1 CCL5 PAM CREB1 BAX ALDH1A1 TAT ALDH1A2 CCNA2 ABCC1 ABAT
